Organism: Rattus norvegicus
Source: Gene Ontology annotations
Aspect: molecular function
Evidence codes: IBA biological aspect of ancestor; IEA electronic annotation; ISO sequence orthology

Genes annotated directly (3):
- Mtarc2 (mitochondrial amidoxime reducing component 2): enables, IBA; ISO
- Mtarc1 (mitochondrial amidoxime reducing component 1): enables, IEA; ISO
- Gphn (gephyrin): enables, IEA; ISO

GO term: nitrate reductase activity
Catalysis of the reaction: nitrite + acceptor = nitrate + reduced acceptor.
Identifier: GO:0008940
Parent terms: is a oxidoreductase activity, acting on other nitrogenous compounds as donors
